microRNA set: HYAL1
Species: Homo sapiens
Database: miEAA, NPInter mature

microRNAs (7):
- hsa-miR-643
- hsa-miR-622
- hsa-miR-591
- hsa-miR-25-3p
- hsa-miR-3149
- hsa-miR-943
- hsa-miR-542-3p
